# THO complex part of transcription export complex (GO:0000445)

Organism: Mus musculus
Source: miEAA, GO Annotations indirect mature

microRNAs (4):
mmu-miR-1194, mmu-miR-1195, mmu-miR-3089-5p, mmu-miR-590-3p
